Organism: Macaca mulatta
Source: Gene Ontology annotations
Aspect: biological process
Evidence codes: IEA electronic annotation

Genes annotated directly: involved in, IEA (37):
ATR, AURKB, BAK1, CASP9, CUL4A, CUL4B, DDB1, DDB2, DHX36, EIF2S1, ERCC4, INO80, LOC114675515, MAPK13, METTL3, MYC, N4BP1, NEDD4, NOC2L, NPM1, PARP1, POLK, PRKCD, PTPRK, RBX1,
RHBDD1, RHNO1, RPL26, RUVBL2, SDE2, SMPD1, TAF1, TMEM161A, TP53, TRIAP1, YY1, ZBTB1

Further genes annotated to more specific terms (29):
- ERCC1 (ERCC excision repair 1, endonuclease non-catalytic subunit)
- SIRT1 (sirtuin 1)
- OPN1SW (opsin 1, short wave sensitive)
- MMP1 (matrix metallopeptidase 1)
- MMP3 (matrix metallopeptidase 3)
- MAP3K20 (mitogen-activated protein kinase kinase kinase 20)
- HYAL1 (hyaluronidase 1)
- MMP9 (matrix metallopeptidase 9)
- ACTR5 (actin related protein 5)
- XPA (XPA, DNA damage recognition and repair factor)
- HYAL3 (hyaluronidase 3)
- MME (membrane metalloendopeptidase)
- MAPK11 (mitogen-activated protein kinase 11)
- POLD3 (DNA polymerase delta 3, accessory subunit)
- CRIP1 (cysteine rich protein 1)
- MAPK14 (mitogen-activated protein kinase 14)
- DSG1 (desmoglein 1)
- MMP2 (matrix metallopeptidase 2)
- OPN3 (opsin 3)
- CERS1 (ceramide synthase 1)
- MFAP4 (microfibril associated protein 4)
- A0A1I7Q488
- OPN5 (opsin 5)
- STK11 (serine/threonine kinase 11)
- CDKN1A (cyclin dependent kinase inhibitor 1A)
- TIMP1 (TIMP metallopeptidase inhibitor 1)
- HYAL2 (hyaluronidase 2)
- NLRP1 (NLR family pyrin domain containing 1)
- XPC (XPC complex subunit, DNA damage recognition and repair factor)

GO term: cellular response to UV
Any process that results in a change in state or activity of a cell (in terms of movement, secretion, enzyme production, gene expression, etc.) as a result of an ultraviolet radiation (UV light) stimulus. Ultraviolet radiation is electromagnetic radiation with a wavelength in the range of 10 to 380 nanometers.
Identifier: GO:0034644
Synonyms: cellular response to ultraviolet light stimulus; cellular response to ultraviolet radiation stimulus; cellular response to UV light stimulus; cellular response to UV radiation stimulus
Parent terms: is a response to UV; is a cellular response to light stimulus
Child terms with annotated genes: phototransduction, UV (1); UV-damage excision repair (10); cellular response to UV-A (10); cellular response to UV-B (13); regulation of mRNA stability involved in cellular response to UV (1); regulation of translation involved in cellular response to UV (1)
